# EOMES (eomesodermin) (part 1 of 2)

Organism: Homo sapiens
Source: GTRD 20.06
Method: at least one ChIP-seq meta-cluster of the factor in the promoter, -1000 to +100 bp from the transcription start site

Bound genes (4502):
SALL4 CIAO2A AC006483.2 MLF1 ADARB2 IER3 ADD1 ENSG00000270578 CNTN4 GHRL SAP30BP-AS1 RHOH RBM34 XPO1 EDN1 LINC01985 ASPM ZNF225-AS1 BLACE TSEN15 RAP1A EIPR1 USP38 TMBIM1 EMB
CCDC77 TMEM116 IDH3B AC099063.1 COL17A1 TIMM22 CD2BP2 C1orf226 ABCA15P AL121970.1 CNOT7 MS4A4A CAMLG MEF2A ENSG00000205105 ENSG00000281446 ENSG00000261588 ENSG00000223503 PRR4 ERCC1 FANCA DDX17 FAM20A ENSG00000249981 PACRG
AC125603.1 CD36 RNF138 CDA CER1 CCDC192 ENSG00000233367 TOMM40 CIBAR1 IFI30 DTNA AL592494.2 SSU72-AS1 ERBB2 MICAL2 MIR6853 RFC1 DYNLL1 AC241644.1 FBXO36 LRCH3 C5orf15 VRK1 NLE1 LOC101928937
ENSG00000274637 ZFYVE28 DUSP1 CUEDC2 AHSA2P FNDC3B TCF4 CXCR5 ENSG00000270977 RBM7 AL022315.1 ENSG00000249092 SF3B1 ENSG00000204055 MSL1 DSP BOLA1 TMPRSS13 ARHGEF26-AS1 SNX17 RNU2-63P NID2 ABHD16A ZFYVE26 MTHFD2L
ZNF706 UTP3 TENM2 AC092171.4 ENSG00000226864 POMT2 C9orf72 MIR5091 AC005592.1 FOXG1 C19orf85 MAPK10 TUBA3FP AC068205.2 AKAP10 AVEN FGFR4 AC007463.1 BAHCC1 AP5M1 ZBTB37 ABCA8 CEP95 AP4B1 CSF3R
DHH-AS1 CLIP4 UQCR10 ZNF320 ENSG00000213025 MYO1A TBX22 PLSCR4P1 IMPG2 ZBTB35 SFT2D3 UFD1-AS1 THSD7A SDAD1P1 ENSG00000254271 ENSG00000232498 CYSTM1 AL121748.1 FLAD1 DDX60L PRELID3A AFDN AOAH PTPA CUZD1
RNU5E-6P AL450992.1 ZNF608 EOLA1 AP4E1 AL591167.1 ENSG00000232412 CHMP4B ENSG00000224897 ENSG00000251526 RAB30-DT ADPRH RNA5SP373 SMAD3-AS1 AHCYL1 ENSG00000283155 PDIA4 LINC00877 ENSG00000227946 ENSG00000225334 MALAT1 KCNJ5-AS1 ZNF629 ZNF331 API5
FOXP4-AS1 LYPLAL1 TNC PRKAG2 RNY4 POLE PRLR MIR6503 DCDC1 ENSG00000254789 LONP1 ENSG00000224647 LOC101927410 RSRC2 FAM110A DZIP3 MRPS16 DUSP10 PURPL LCE2A FBXO31 CDK4 UTS2B CORO1C EPIC1
ENSG00000258605 ZRANB2 CAV1 TSPAN18 KRABD3 ENSG00000178636 NACA ATG3 AC003988.1 MYO5C SH3BGR ZNF521 SNRNP70 LAMB1 PPP2R2B MIEF1 EWSAT1 NXPH4 OLFML1 AHCYL2 LOC105374593 OR51M1 RPL5 ENSG00000273015 AC005972.1
AC112907.3 LINC02444 CCNC ALG10B AC008572.1 FLOT1 TWSG1-DT SEPTIN4-AS1 AC011731.1 ZFHX2 SGK1 UBE2Q1 SSR1 AC103809.1 AP003066.1 NCLN TRA2B VAMP2 PPA1 ZC3H6 RBBP5 SPARC NUBPL ENSG00000278802 ENSG00000245526
H4C5 AC022511.1 ENSG00000158747 TRPV3 AC015923.1 KRTAP3-1 SOCS4 BAZ1A ARG1 CUL2 NUFIP1 PRMT1 RN7SL413P RPSAP19 SCAF1 CA11 RPRD2 HTR7P1 TNPO2 GTF2H4 MIR7-3 AL451085.1 CCDC38 L3HYPDH AP002802.1
ENSG00000166104 MINDY2 POLR2E EMBP1 PDCD6 PCID2 ENSG00000232298 UQCRC2 AP001372.1 ENSG00000264538 ZNF225 CCSER1 LINC02772 TRAJ56 ENSG00000163156 SHC1 AHI1 PTPN4 NDC1 PSME3IP1 EFCAB6 PROM1 ENSG00000256835 PES1 TNFAIP3
AP002856.2 APOL2 CLCC1 AL391834.1 DNM3 ENSG00000269145 ERGIC2 NRAL DNAJC17 FAM234B MGME1 SLC12A1 LOC124904116 C11orf58 AC243773.1 LTBP4 CYP2C18 ETV3 MCTS1 STAG2 KLHL4 ENSG00000258728 CDK13 ENSG00000257303 LOC124900476
RPL7AP5 UGGT1 AL390294.1 TRMT112 ENSG00000255958 RPS6KB1 U2SURP-AS1 ENSG00000278013 ALDH1A2 DPP9 CCDC117 DCPH1 EOMES CADPS2 YAP1-DT ITPR1 PCBP1-AS1 AC113398.2 MYDGF ENSG00000253379 SF3A2 FRMPD2 ADAM29 RNF216 FRAT1
SHB PHF13 LINC01607 HDAC2 ENSG00000253852 KIF16B TTC9-DT RAB5C KANSL1 NFYC TZMP1 ASXL2 ZFP36L1 MTND3P6 UNC79 ENSG00000243193 LIPH AFG3L2 ENSG00000256927 CBLL1 LOC100130268 LINC00670 ASB15-AS1 ACTN4 CRPPA
RPL9 BNC2 LNP1 GSR IL4 RAB11FIP1 FOXJ3 ENSG00000279430 ATP6V1G2 TAF2 ZNF217 SEMA3C ZMAT5 HSD17B6 SNORA26 RSF1 AP1AR ENSG00000237525 CSNK1E ZEB2 IRAG1 LNCOG TXNDC11 ARHGEF9 LINC00869
DST PICALM SDHAP1 LINC01780 LRRC51 PPP1CA STX18-AS1 RNU6-400P TUBD1 SLC39A6 LOC124903629 ENSG00000205534 AC005288.1 LOC101928392 SAFB2 TMC8 ADSS2 LARGE2 FRMD6 ATR KCNIP4 AC006511.4 ENSG00000183308 GUK1 AC125613.1
CALD1 DLX2-DT TMEM92 ENSG00000181222 MCCC2 DSP-AS1 KDM1B MYH9-DT LRIT3 AL645941.1 VPS50 GPBP1L1 ZNF474 TCEA2 C10orf95-AS1 AP003064.2 ENSG00000228624 VWA5A PHOX2B-AS1 ACTN1 ENSG00000230021 AC007601.2 SERINC3 FHL1P1 SH3BP5L
FBXL13 C17orf67 APLF UBL7-DT ENSG00000233643 POGZ ENSG00000228918 ENSG00000263963 ARHGAP28 SOCS2-AS1 AL158834.2 LENG8 GUSB TRDN DNAJC25 GNL3 DPP10-AS1 DOK4 LOC101928796 AC073964.1 AP002439.1 GUCY1A1 MDK LGR5 ARL6IP1
PRELID2 TLCD1 NOL11 LIMCH1 RNU6-658P DAAM1 ZNF215 RPL32 TMEM138 PLCXD1 SPATA2 CDK6-AS1 RN7SKP267 ENSG00000232951 SEPTIN4 AL359915.1 TPM1 PDZRN3 FBXO38 POM121C ENSG00000282024 ENSG00000281010 MAPKAPK5 DISP1 FAM149A
ABCF2P1 RNU1-155P LINC01623 Z83851.1 ZNF280C AJAP1 ENSG00000267340 DUS3L ILF3-DT NR6A1 CUBNP1 ARID1A LINC02955 EGFR ZNF853 KRT19 PARP8 RAB5IF RPL23A PGM3 MTCO3P12 NXN BNC2-AS1 LINC00458 HNRNPUL2
LRRC37A17P TSPEAR PPP1R12C KCTD10 SKAP2 LINC02418 ZNF566-AS1 CYBC1 LINC01871 ING4 SPDL1 LINC02841 HLCS PRKCE ZDHHC17 PDE4B ENSG00000242073 AC006238.1 PPP2R5A ENSG00000235009 ENSG00000275103 DBF4B AC245052.1 AC097478.2 ZNF28
PALMD ENSG00000272524 KSR1 ENSG00000224671 HECW2-AS1 RNU11-2P ENSG00000253549 PRDM10 HLCS-AS1 NDUFV3 PDP2 MTFR2 CNGA4 PARP6 AKIRIN1 LINC01206 IDH1 GALNT16 LNC-LBCS WNK2 PSCA SIPA1L2 FTL TCEANC2 LCA5L
AKR1C8 CEACAM1 LOC124900275 EXOC5 SDC2 SPACA9 USP34-DT AC034102.3 SMAD6 CENPP NRG3 DKK1 DENND5A IKZF2 KMO RAI14 PARG ENSG00000226900 TBC1D23 PCM1 THRAP3 NUP54 LRRC37A5P AC064802.1 UBB
GCNT2 LZIC ENSG00000279892 ZRANB2-DT NPFFR2 FRS3 IGF2BP2 MAP3K4 CWF19L2 MIER1 MARCHF7 KAT14 AL390037.1 POLQ DNAJC30 COX15 ENC1 DKK3 C22orf31 WNT3 ZCCHC17 LEFTY1 AD000671.3 BMF ISL1-DT
PRH1-PRR4 SNRNP25 ENSG00000251249 SNORD3P1 SGIP1 CEP170 GTF3C2 FARP2 AL031674.1 ENSG00000263082 ENSG00000277142 ENSG00000236343 GEMIN2 BCAR3 H4C16 MTERF2 MOK AC009961.1 TEAD4 DCAF8-DT AMN1 NMRK2 ZBTB4 ENSG00000182621 NSL1
WNT2B ENSG00000278292 MIR3678 TBC1D31 PRTG SORCS1 STEAP2-AS1 UTP23 HSD11B1L EIF3D RNU6-1197P PHYHD1 SPART SLC38A8 PFDN5 PA2G4 AP000997.3 AP1S2 MAPRE2 EML6 AC007950.2 AC116913.1 BMP2K ADAMTS6 RBM5-AS1
ENSG00000243295 MIR548AL NRG4 MUSK MED21 ENSG00000224505 ZFHX4 DPYSL2 OPN5 UBC CDK5 MIR7-3HG SIPA1L1-AS1 ACAT2 LRMDA MYC RNA5SP146 FER1L4 ERAP1 TUBB8P7 CCER1 ENSG00000279320 CLTC C4orf36 FANCI
ZNF232-AS1 AC068790.6 CYP1B1-AS1 PGA3 STK25 GPC6 RNU5A-8P MIOX PPP1R35 PIK3C2A GPX3 KICS2 AP003174.1 HISLA ZNF558 LAPTM4B AC073071.1 EPSTI1 IFT74 UMAD1 ENSG00000250602 C9orf43 DPP10 GRM7-AS1 S100A10
TMC2 MICALL1 FAR2-AS1 SRPK2 OCEL1 SNTN ENSG00000223575 MIR548AE2 ALDOA MAML3 C1orf105 CA14 ENSG00000279684 ATOH1 PCDH15 ENSG00000262519 SNORA9 BOD1 WDFY2 ZNF343 RPL7AP67 CFDP1 UBE2E1 AC073987.1 ZC4H2
TUBGCP6 ENSG00000253535 PPP3CA GAD1 ADAMTS16-AS1 CIP2A AC002558.2 ZC3H14 HNRNPH3 MTCO1P38 PROB1 DPYSL3 RTN4R HMGN1 ZNF582 ACOX3 AL353771.1 ELOVL6 RNU4ATAC CCDC59 RNU6-169P VAMP4 GPRIN3 CXXC4 PLEKHH3
ENSG00000251209 ENSG00000282682 AC114956.1 LINC01549 MT-RNR1 AP2M1 ZCCHC12 NOL8 ZFAS1 SYCP2L CDH18 STT3A-AS1 ESRRB FNIP2 ALG14 MAP3K12 AL139002.1 ZFP90 HYI ENSG00000241859 ANLN SAMD14 ARPC5 PVT1 HYAL3
ENSG00000258404 GPR156 H2AC12 DDX54 FERRY3 ENSG00000253330 RNU2-28P PPIL4 ENSG00000230438 RCN1 RNA5SP50 ATP5MC2 ENSG00000263293 HS3ST3B1 DDX23 POLR2M MTND1P22 ENSG00000279771 MFAP4 TRIM39 RNF34 ENSG00000275372 TCEA3 ABHD4 TMCC3
ENSG00000170919 CLIC5 ENSG00000267676 CCDC174 AF129408.1 POM121L2 C1orf21 CYP3A137P ENSG00000279415 PAPPA LOC100506235 LYSMD3 FPGS MUC7 ZDHHC12 RGS8 ENSG00000257951 LIMS1 EPHB1 SNX27 ENSG00000271040 MATN3 TRAJ59 LEFTY2 TNFRSF19
ENSG00000255568 ARHGEF37 LINC02643 PFDN4P3 ZMPSTE24 LOC105374971 SERTM2 SRR ZNF462 FLVCR2 TRIM31 DOCK11 STX16 RNU5E-1 ATP5F1A SEPTIN7P1 ITGA5 ORMDL2 NKILA CASC3 PAM P2RY10 WDR37 CEP63 RGMB-AS1
GAS7 ESCO2 NUTM2A-AS1 PLEKHS1 SH3BP5 MAP4K3 LIFR ENSG00000232046 DYNC1H1 SLC29A2 AC002310.2 CFAP96 CLNS1A ELMO2P1 CD4 DHODH ACACA GSTM4 PPP4R3B ENSG00000272721 PUS10 AC140481.2 NFIA LGALS12 AC079896.1
AC007347.1 AC022916.4 ZSCAN18 DHX35 GPHN ZNF169 SFTA3 LATS2 GPR78 AL513324.1 ZNF148 AC016027.1 RMND1 PSMD3 NME6 RNA5SP40 PRNCR1 NDUFB3 LINC03121 SOCS3 PSMD4 HMCN1 BAMBI MAN1C1 MCM7
OGT ADGRL3 ZNF33A ENSG00000272645 CCDC163 AC013726.1 TMEM69 ITGB1-DT OTULIN-DT HMG20A BTF3 ENSG00000269921 PEX26 LINC01829 DNAI1 COX6C ENSG00000236017 ABTB2 CCDC92 CHN2 OIP5 ENSG00000234026 ENSG00000272556 ENSG00000267628 LOC124904154
ENSG00000256632 DLST CFAP74 ENSG00000277967 CALU ENSG00000280223 EPM2A-DT TOX4 SPRED1 ENSG00000227540 FNBP1L GLT8D2 ENTPD3 TOMM7 DKKL1 ARL4D HLTF-AS1 AASS AC124016.2 MICB SOS1 CRCP ZNF678 PNKP AC068726.1
FAM169BP RAB30 ELF3 LINC00616 RN7SKP241 SYAP1 UCK2 GDF15 EDRF1-DT RPS6KB2 ENSG00000219993 SUSD1 AC004217.1 NEDD8 TRAF3IP2-AS1 ENSG00000226859 ENSG00000273025 YLPM1 AC092925.1 DNAJC10 LGALSL PCNX1 FLACC1 ZNF18 TRIM56
LINC00911 PPP1R13L AC010761.2 AC093591.2 MIR4519 JADE2 REG1B LINC01559 HMGN1P12 CDH13-AS2 ENSG00000237978 SMIM14 LINC01331 GFM1 AC131254.2 GMPR2 MRPL11 CHCHD10 INO80 TAOK3 HSD17B4 RNU6-230P ENSG00000253507 RARA FBP1
ABHD17A ENSG00000254732 ING3 OR5AW1P NEDD8-MDP1 SH3GL1 REV3L ERICH1 PDYN-AS1 CYP26A1 SLC25A13 ENSG00000244167 RABGAP1L AL449266.1 PHOSPHO1 SAMD3 RNA5SP18 ENSG00000279114 GABRB3 CRTC2 RAB34 SLC37A3 ZCCHC3 BCL7C AC025465.3
TMX3 FOS AL121985.1 GP2 ANK3 BBS5 TEAD1 JMJD1C UGT1A6 PDE8A ENSG00000280836 THEMIS ZBED5-AS1 ENSG00000251504 AC119677.1 ENSG00000273654 CCDC97 SLC39A7 FAXDC2 TEFM DYRK3-AS1 SEC14L1 MIR3166 TMEM11 ENSG00000203395
HAND2-AS1 ZDBF2 NDUFA5 RNY1 CEP128 LINC01508 ALKAL2 SYT1 NR2F1 ENSG00000278448 CD8A TLE1-DT CTIF RAB11A DANCR AC090409.1 MND1 MTF2 SOCS3-DT RABAC1 GDPD3 ENSG00000227398 SIRT6 PUM1 GAPLINC
GPATCH2L ENSG00000279539 PRKRIP1 SCAND1 CTNNA1-AS1 CATSPERD NR1D2 CEP295 ENSG00000227702 KNTC1 LINC02932 HINT3 PSMD9 LNPEP AC005256.1 PRSS1 RPS27 FAM53B COMMD2 PPFIA4 IMPG1 CNTNAP2 PLBD1 CNN2 HYCC2
KLHL6 ENSG00000281162 GRB10 COPB2 SNRPD3 FAM81B ENTPD3-AS1 LINS1 TSKU-AS1 CACYBP MIR548H2 SRSF11 LOC100507250 RPL17P3 ENSG00000277653 PPP1R9B LRRC52 UBL7 ENSG00000262879 ACSS3 ASIC2 STAT6 CLDN14-AS1 ENSG00000235494 PRPF40B
CCZ1P1 ENSG00000176700 PPHLN1 RIPK2 PDE4C FAM120B APLNR YARS1 PPP1R12B ENSG00000245750 KBTBD6 ENSG00000279886 PCSK5 RSBN1 PTGDS USP43 IGSF11 SNORD15A ENSG00000273269 CCDC88A UBE2V1P10 AL928596.1 AC092675.1 TXNRD2 MYL12B
FEM1A CYTH1 FAM193B LSM14B IDO1 POLR1HASP ENSG00000282381 DCAF8 RNF180 RNU5A-1 LRIG1 METTL25 MAT2B TRAJ25 LDC1P EIF2B4 PTCD2 RPS12P29 ST8SIA1 CALB1 TSNAXIP1 E2F5 GSDME PLEKHA5 DNAJC6
ZKSCAN8 SAMD11 ENSG00000278999 CDH26 SYCE1L DEDD SNX24 AL136460.1 PRRC2B TP53INP1 HNRNPUL1 KCNF1 FASTKD5 MARVELD3 PHF5AP4 LMTK3 CCDC28A GATA6-AS1 PLEKHG3 TSPAN9 Z93241.1 ENSG00000241991 MRPS15 HOPX LINC01260
RIMKLB ENSG00000282836 CALM2 CCAR2 ZSCAN31 WDR55 CABLES1 TECTA WDR43 GNG10 CAB39L SERTAD2 NFIX NAP1L1 DYM RNF213 CDKL2 PARK7 ESRRG LOC101929457 RAPGEF5 NFASC USP37 RNF111 BBIP1
HLA-DMA NALCN-AS1 CUL4B WWC2 AGR2 PKD2 RALBP1 CLCNKA LARP6 MTAP FBXL19 MTCO1P52 DROSHA AC011445.2 NKAPP1 PTRH2 ERVK3-1 CREB3 LCMT1-AS2 INPPL1 EEF1AKMT2 PAK1 ENSG00000267280 NBR1 ENSG00000251550
PDCD2L SLC2A12 SELENOM COPS7B MTCO1P18 TRAPPC9 NCAPD2P1 RBP7 TMC1 ENSG00000236008 ENTPD1-AS1 ENSG00000250341 PKIB ENSG00000226133 RARB ENSG00000264340 TBC1D8B ZSCAN30 MTUS1 MEIS1 ASRGL1 ENSG00000264116 ASAP3 ENSG00000235945 ENSG00000280419
MYL6B AC073657.1 ENSG00000258539 ATP5PO ENSG00000256717 ENSG00000233836 BHLHE41 FIS1 TMEM242 SPINK4 ENSG00000255663 LAMP3 DCLK1 TNFRSF9 RN7SL35P TTC13 ENSG00000263873 ENSG00000228056 ORC1 BNIP3L PRDM9 KEL UTS2 AL353708.3 ARHGAP31
PTDSS2 RPS7P1 PPIH MIR874 ENSG00000255146 EPS8 OBSL1 CCNI CCDC142 PITHD1 ENSG00000236751 SFTA1P RABEP2 ENSG00000258017 MIR22HG SUGCT VDAC3 ENSG00000268173 ATM PWP1 AC012355.1 ENSG00000219375 CAPN10 KAZN-AS1 DNAH2
LARP7 HEMK2 SPAG1 WNT5B SCAP MAPK7 FAM86C1P SLC16A5 AL358115.1 DUSP5 ENSG00000234567 ARHGAP40 AL683887.1 ZNF527 TOMM70 ATP6V1G2-DDX39B PEBP1 UTRN ZNF74 ENSG00000249623 MYLK3 CRISPLD2 CNOT11 SEC22B AC125494.1
HSPB8 ZNF260 ADAM28 ENSG00000228242 TFAP4 H2AZ1 DOCK7-DT ZDHHC22 GIPR TDH ENSG00000258627 MBNL3 CAMK2D AL122008.1 ANKRD13A SECISBP2 PIP5KL1 EXPH5 ALYREF CACTIN TRBV30 BHLHE22-AS1 ZFAND6 ENSG00000250061 RN7SL398P
MMRN2 MIR302C LCORL CDH12 ENSG00000251131 ENSG00000177447 CCDC63 ZNF223 PTCHD1 UPF3B DAOA TIPIN PANK4 DNAJB12 CEP290 CP SALL2 TNFRSF10B C19orf44 EPCIP-AS1 NEAT1 BZW1 MIRLET7A1 RASGEF1A RPS2P57
PDK1 MDM2 AKTIP IFT122 AC055717.2 NSMCE4A NDNF FKBP1B SUGT1-DT PGM1 RPS17 PLAU LINC02366 EHBP1L1 IQCB1 AP000944.1 SAT2 MCC GINM1 TOGARAM1 AL117378.1 RPS23P3 ATG2A MRPS31 ETV1
DLL3 CPNE4 MIR302A SMC2 PRCP CLEC16A SCGB3A2 BRPF1 CEP164P1 RPS2P31 MIRLET7F1 ERLIN2 GFRA3 TTBK1 PRKAG1 LIN28A BANCR DYRK3 AC074044.1 GMNC ENSG00000250174 VRTN NTPCR SDCCAG8 STAT1
FOXB1 SPATA4 ENSG00000279137 GTPBP8 MTND5P11 ZNF385A SMARCD3 GNS ENSG00000266904 OAS1 EOGT TMEM115 BICRA DENND4A ENSG00000263125 AC020656.2 LRIG2 SMARCAD1-DT SETD5 RNGTT MLC1 AC004825.2 RPL24P3 HCFC1R1 GALT
SNU13 ZIC5 NSD3 ENSG00000249112 POU2AF1 FXR1 COQ10A JAGN1 ENSG00000261730 EZR-AS1 PAXBP1 LCE3A ENSG00000264289 ZNF321P ARHGAP32 APOM THYN1 PTPRK SLC4A8 TP53I13 LINC01124 ASH2L ENSG00000120341 HYI-AS1 JDP2
ALKBH2 OSBP2 RNU6-740P MIR3681HG CNTNAP5-DT AC025271.3 HDAC7 TOE1 TMC6 STMN3 BX470209.1 ADGRA1 TATDN3 PERP RAB11FIP4 MAP3K3 CYP1B1 PTPN2 BCL2L15 CFLAR RALGAPA1 LINC-ROR KBTBD6-DT GGNBP2 MIR302CHG
NUF2 POLR1G ENSG00000248121 VPS41 NTHL1 RNU6-53P ANAPC5 PLAC9 TRIM37 MIRLET7A1HG SART3 PIGM NTNG2 ENSG00000240875 CS ALDOC LYSMD1 LINC02363 DGKE UBAC2 LDLRAD4 RPL27 TOGARAM2 SIRT4 ARV1
ENSG00000264545 INSYN2B MGST2 STX4 ENSG00000259235 PDE4D NPHP3-AS1 ORC2 LINC01605 NFKBIZ HHAT ADAMTS1 AC005041.3 CNDP2 AL020996.1 DDIAS U7 RBBP6 STXBP3 CHD2 ZDHHC14 TMEM109 POMGNT1 AC009055.2 ZNF749
CLTB OCIAD1 ENSG00000276089 ENSG00000224157 ZNF688 STATH AXIN1 ENSG00000279677 AAMDC SPINK5 TSPAN11 PKNOX2 ENSG00000261227 ASXL1 ENSG00000251614 SPINT2 TBC1D4 NRXN3 DOCK7 COQ5 ESYT1 BUB1 PMEPA1 ENSG00000270332 LINC01738
THAP1 AC137590.2 MIR4472-2 AC010327.5 NAGPA-AS1 NUP58 ELAPOR2 SEPTIN9 GNL1 MET ENSG00000276302 AKIRIN2 GOSR2 ENTPD1 TIMM23B TOM1 KDM2B INTS9 SLCO4C1 BFSP1 KIAA0586 ENSG00000266441 POGLUT3 POLR3D RNU5A-7P
RAB6A AGRN P2RX4 PCED1B-AS1 LOC124905268 GUCD1 ERC2 ERP29 NUP107 VIM ENSG00000255507 SNORA24 CERS2 SLC39A11 RNF125 MIX23 NAGK LOC101928254 TMEM11-DT SERINC1 GLRA3 TMEM167B AUP1 STX16-NPEPL1 ENSG00000116957
JUP LLPH MARCKS PIPOX SIDT2 KLHL3 FAN1 CALCOCO1 UTP25 AL136501.1 AL627171.1 C2orf42 NFKBIL1 ENSG00000270604 HMOX2 KLHL32 PKP4 TADA2A MYOZ3 EEF1E1 ROR1 DUSP6 DAZAP1 ZNF56P TNRC6B
AL161937.1 AC009656.1 GRB2 LMNTD1 CDK7 S100A16 USP5 RUNX1T1 TIMM9 RNU6-1177P RPL7AP14 SNORA74A RPS13 POLG PANK1 CYYR1-AS1 KIAA0930 MDM4 PDXDC1 ENSG00000215464 RDH10 GNAL SOX6 AC091179.1 RPL23AP18
GLUL ARHGAP25 ENSG00000213594 SKA3 PNPLA6 SOD2 RASSF6 PCAT4 HCG27 AL031665.2 HLTF UNK NFATC4 RCE1 ENSG00000249096 PUS7L ZNF616 DLC1 FBXL8 ENSG00000283549 FXR2 ARHGAP5 REL-DT TASOR ENSG00000237363
ENSG00000279601 TRADD DMP1-AS1 RNU6-955P CCN6 STOML2 SRRT ENSG00000274760 LRRC41 DCAF13 PDE7A TMEM123 ENSG00000266575 TRIM67-AS1 POLR1F IFRD1 BPIFA1 CCDC146 ENSG00000262920 ETNK1-DT PGK1 EDRF1 SNHG33 CCNG1 ENSG00000267278
PTPN21 ARPP19 ENSG00000273674 ENSG00000247199 LINC02192 SH2B1 EVX1 OTUB1 ARMC5 CUX1 PDE11A TAF1D TSC2 ZNF304 ZNHIT2 TIPE3 SLC45A4 MYBPHL AL591030.1 HNRNPLL EXOSC8P1 BMAL1 EIF2AK4 SASH1 AC005523.1
ZNF250 AP003680.1 CYB561D2 PDE6D PIM1 ENSG00000237193 LEMD2 DDA1 LINC00691 LOC124902062 TUBAP2 HEATR6 ENSG00000226773 ENSG00000255872 P2RX6 BBX ENSG00000278072 AC097478.3 STK40 DPF1 PEAK1 HNRNPUL2-BSCL2 TRIM59 MT-TL1 MIXL1
ZBTB18 CCP110 MARCHF6 TOB2 CHMP5 ITPR1-DT ZBTB42 PDGFRA PRMT9 FAM162A AKAP19 HOXA10-HOXA9 TP53TG5 FOXH1 NR3C1 CIBAR1-DT RAD51B LARP1 REPIN1 LOC124900559 HADHB ENSG00000133961 TXK IL5RA BPNT1
TMEM191A ZSCAN26 OLR1 LINC01275 PDIA5 AL117335.1 ELL2 EI24 RNU6-410P SULT6B1 PRAG1 PLAC8 GAU1 ALDH18A1 AL157392.4 TAF4B RIMS2 CRX ENSG00000257545 SVIL ZNF254 PPP2R2B-IT1 COL6A5 GATM NBEA
NOS3 LINC00479 SH2B3 ENSG00000250103 GSTO1 LINC00958 EPHA2 TMEM70 TBL1XR1 LOC105371574 VIRMA CPNE6 DUSP28 KCND3-AS1 LINC00640 ERMARD ENSG00000196605 MIR4764 AL162258.2 CREM PTPRE CEBPG GNB1 CCDC93 TBR1
IBTK MYADM ANGPT2 DRG2 RNA5SP21 CASP9 KCNQ2 SMG7 DCLRE1B ENSG00000277108 MTHFR TLCD3B BBC3 ENSG00000253610 TCF12 ELP2 ZBED8L DHRS13 ENSG00000239969 ECHDC1 VWA3A AHCTF1 CEP41 TMEM9 DACT3-AS1
ENSG00000249152 SELENOW DERA CBX5 RNU1-133P STK31 TLE6 LINC02408 GARS1 TATDN1 FGD4 PGM2 PAFAH2 IFT88 GCK ENSG00000283366 SETD2 ELOC GGA3 ENSG00000259641 LMNB2 SPRY1 CSTF2 FER LCE3E
MAP3K11 ENSG00000225712 SLC17A6-DT BANP PIANP ISY1-RAB43 L1TD1 ENSG00000239659 PSMD14-DT SPRY2 PCED1B DGAT2-DT SRP54 PIGK ENSG00000229715 RN7SL635P AC017053.1 Metazoa_SRP ZMYM4 ENSG00000267261 RNVU1-19 LOC105371129 BRD2 MESP2 HSPBP1
DBP HMGB1 MYO16 LIX1 ATP5PD LINC02751 RPL31P38 MRPL50 CDKL3 KBTBD7 SLX9 AC093904.1 RNU6-194P GOT1L1 RPS6KA6 DYNC2I1 AL356310.1 CUL3 HAS2-AS1 TCN2 ENSG00000258754 PDZRN4 AC008403.3 SMPD3 FOXP2
SNORD58B TIMP4 AMDHD1 CHCHD3 NOP10 THAP9 UFSP2 ATF7IP2 CPOX JAKMIP2 AC092336.1 GFPT2 SYNPO2 AP2S1 GSN RPGRIP1L HLA-DQA1 AIMP1 SP8 ENSG00000224322 KCNK15 IL7R ZNF280D AC133550.3 ENSG00000250339
IGF2BP1 ATG4C NRL ENSG00000225385 ENSG00000266184 CIRSR ZEB1-AS1 MRPL24 SLC38A6 SNRPA ENSG00000197912 PPIP5K2 LMO3 MECOM ANXA2R ENSG00000278977 AL355075.4 B3GNT5 RNVU1-15 PARD3 DLX2 ENSG00000272274 ENSG00000279275 C14orf39 PGBD4
GRIA3 GPC5-AS1 ENSG00000245552 ENSG00000250343 PCDHAC1 PIM2 ENY2 MAGI2 CUEDC1 MIR4258 FGFRL1 C19orf53 ZNF839 TBCC H1-2 DHX40 PHF1 ENSG00000273998 MDH1 TBX21 PAFAH1B1 GLCCI1 PTMA TP53BP1 ADCY3
HCFC2 RPS27A ILF3 AC005912.2 PRKD2 PAIP2 KPNA6 OSBPL9 AKT2 ZWILCH EHBP1 ENSG00000255234 GET1 ENSG00000275198 AP003498.1 CR2 ZNF805 MIR302D RNU1-36P VN1R6P HESX1 ACVR1 ZNF19 POLM MT-TF
ENSG00000279407 USP53 STAU1 RNU6-1122P C22orf46P PABPC4 TOMM34 EIF2AK3 SLC4A8-AS1 CEP83 ZNF778 AC080129.1 CAPN15 RAB29 GALNT12 PKHD1L1 COL15A1 CTBS STIM2-AS1 SLC4A10 AC106053.1 ENSG00000257503 ZNF516-AS1 AP1G1 STIM2
PPP1R16B NXF3 RAD23B VWA5B1 ENSG00000108516 AC034195.1 CPNE8 DDX18 SCNN1A SLC30A7 BBS12 ENSG00000263684 IK TRAPPC14 SERPINI1 SFTA2 TIMM44 DCTN1 AC104187.1 ZNF202 COL1A2 DNAJB2 MYH9 ZNF664 CACNA1D
CCDC28A-AS1 COPS4 FNBP1 RAD1 NAA80 VTRNA1-1 FSTL5 LRRC8A ENSG00000201533 COASY EIF2B1 NCBP2L LSM10 AC127521.1 CITED1 RPL23P11 ENSG00000268858 TAF5L ALS2 RRM1 LINC01215 GRIP2 CCDC141 BCL9 BRCA1
RUFY1 EHF SQSTM1 SNHG16 TRAPPC2B WDPCP RNU6-304P PEX1 ENSG00000250309 AC126121.2 FAM135A HEY2 FBXW4P1 ATL2 CADPS EHD2 SLAMF8 SCAPER ENSG00000237528 ENSG00000270269 MIR5787 ENSG00000254553 PIEZO2 DESI2 SEC11C
RESF1 ENSG00000225507 AMOTL1 CCDC150 TSPAN12 ZBTB45 ENSG00000237557 ENSG00000186301 MAP2K1 CDV3 MAP2K5 ARRB1 SEC14L5 MIR30A TMEM79 KRT8 ZEB2-AS1 KCNA1 COPB1 UBE2B BNIP3P14 SNAPC5 LINC01010 AC025810.1 ENSG00000236053
MAGEB3 SNORC RPIA LIN37 STRA6 SCRN3 TCP11L2 SNORD12 CRMP1 RPS20P29 DXO RIPPLY1 ATOSB AL137856.1 PFKFB2 MYL6B-AS1 RBPJ ENSG00000234177 EPB41L4A IGSF3 TSC22D3 SNORD60 NKD1 GOLGA8A CPAP
